negative regulation of dendrite morphogenesis
Gallus gallus, Gene Ontology annotations

Any process that stops, prevents, or reduces the frequency, rate or extent of dendrite morphogenesis.

Identifier: GO:0050774
Synonyms: down regulation of dendrite morphogenesis; down-regulation of dendrite morphogenesis; downregulation of dendrite morphogenesis
Parent terms: is a negative regulation of cell projection organization; is a regulation of dendrite morphogenesis; is a negative regulation of neurogenesis
Regulates: negatively regulates dendrite morphogenesis
Aspect: biological process
Evidence codes: IEA electronic annotation

Genes annotated directly (2):
- GORASP1 (golgi reassembly stacking protein 1): involved in, IEA
- RAPGEF2 (Rap guanine nucleotide exchange factor 2): involved in, IEA
